Gene list: nuclear part (part 1 of 2)
Species: Homo sapiens
Database: Harmonizome dataset GO Cellular Component Annotations 2015
Description: Any constituent part of the nucleus, a membrane-bounded organelle of eukaryotic cells in which chromosomes are housed and replicated. (Gene Ontology, GO_0044428)
Link: http://amigo.geneontology.org/amigo/term/GO:0044428
Set type: cellular component

Genes (3571):
CEBPA, CAMK2G, AKT1, ATXN2L, IL37, HRH1, NOL12, MEF2A, LSM11, CTNNBIP1, ZFHX3, FBXL4, INTS7, SPG21, NUP205, MAPKAPK3, RPA1, SAPCD2, CCDC137, E2F6, RBX1, HNRNPR, SHQ1, NFYA, INTS5,
MRPS31, PTPN23, NR4A3, TAF11, SPIDR, ERI3, NCBP2, CHD9, RCN2, POLR2F, CHML, ANKRD2, SNAP23, ZNF202, STAG2, WEE2, ING2, RFX3, DDX51, CIAO2A, NCAPD3, PSPC1, EMD, NFYC, MCM3,
PSMD9, CCNB1IP1, CMPK2, POLR1A, CHCHD1, ORC6, TRPC7, IPO4, PRDM8, ARNT, BAG6, CASZ1, NUDC, SMG6, AGAP2, MLLT1, ANKRD1, MED4, HPN, APC, PRMT6, SCRT2, TMEM70, NUP43, TIPIN,
TDP2, CDK5RAP3, DPH3, GPI, NR4A2, SRRT, MYO18B, GTF2IRD1, THAP2, RPS6KA5, GAPDH, HCFC1R1, AKAP6, TLE2, ESD, LSM6, AGPAT3, ISL1, CDCA7, KLHL20, PDHB, CDC20, ANKRD12, XRN2, SMYD2,
MYO6, KCTD10, FNIP2, DBF4B, HOMER2, TOR1AIP2, CLK2, LEF1, KMT2C, RPL34, DNA2, STAMBP, CENPP, TBL1X, MED23, MACO1, THRAP3, NUB1, LSM4, CHD4, RPS2, APOBEC3G, DHX33, U2AF2, P2RX3,
EDC4, MTMR6, UBP1, THYN1, ATXN7, ZMAT3, INTS11, UBE2D2, AP5S1, PIN4, UACA, POLR3F, BRCA1, COPS4, GTF3A, SIRT6, POP7, HAT1, XRCC1, ZBTB18, SURF6, KDM4D, SFPQ, RC3H2, DUSP10,
ZNF143, POLR1G, SPRED1, TREX1, PHF7, BRAP, TOP1MT, PELP1, GRWD1, THOC1, AFF2, CPTP, CARF, RTRAF, PRKCZ, HNF1B, GPS2, SART1, FBL, NOL3, ANKS1A, RASL10A, CEBPE, GLYR1, PARPBP,
RTCA, PNKP, ABCF1, SIRT2, FBXO25, SMARCE1, CMTM3, NCKIPSD, NUP35, HDAC8, TAF15, UTP11, ALPK2, RFX1, MACROH2A1, ELF4, RAD54L, RELB, NMNAT1, CD2BP2, WDR12, MASTL, ZMPSTE24, ASXL1, SRSF12,
MDC1, LRIF1, CDC7, POLR2K, MSL2, ADAR, CD79B, PPP1CA, NENF, TRERF1, CBY1, ALKBH2, AURKAIP1, PPP1R13B, UBE2A, NXF3, SNAPIN, PTPN6, NPM2, TASOR2, RPS23, CENPH, MED25, MPLKIP, MAPK14,
SRRM1, PTMA, ELOC, KAT6A, POLDIP3, ZBTB17, EAF2, RDM1, HSPA6, NUCB2, MRPL46, CENPN, PSMD13, SF3B3, SERAC1, MTMR3, KDM5C, FAM20B, BAZ1B, EXOSC2, H2AX, RAD23A, BNIP3L, MATR3, MIOS,
EME1, HNRNPA1L2, ARL4A, HSPA1L, DYRK1A, ELP2, TEX11, MRPL28, ZBTB11, SIRT1, PLCB1, MIF, MMS22L, CETN3, UBE2D1, CDC25B, POLD2, H2BC14, SLC9A1, RTCB, SEH1L, POU4F2, PHC1, YWHAZ, API5,
USP1, ATAD2, UBC, ERCC2, IPPK, TATDN2, STAT3, TTC3, RRN3, PARK7, DLD, PLAGL1, SNRNP48, HIPK1, ERCC4, CCNT2, ATP6V0A1, CBR3, BTRC, SHOX2, SRSF7, BIRC3, DHX37, SIRT7, KPNA3,
NRBF2, LTC4S, UGDH, BAX, LAS1L, ENC1, MCRS1, UBQLN1, NFE2L2, SELP, PRKD3, UCHL3, SLC2A9, MAPKAP1, PDIK1L, CNOT12, FOXK1, UBB, CTC1, RB1CC1, CEP162, EEF1A1, NUTF2, LPIN1, SIN3A,
CDC14B, PRPF6, FKBP5, IDH3G, RUNX3, H2BC5, MEX3B, PRM1, RSF1, HIVEP1, WASHC4, MED11, PCBP1, NOC4L, FOXO4, IWS1, RCL1, TOLLIP, CCDC86, ACSS2, CDK8, ETV7, SIRAL1, POLE3, GLRX2,
ZNF639, MORC3, POP1, YLPM1, CHUK, PKN2, RAP1GAP2, NUP62, PLCB3, SHARPIN, CUL1, BABAM2, PITX2, HES5, PHF1, NR6A1, NTMT1, CBX2, ANAPC5, HMBOX1, RBPJ, TAB1, GTF2F1, DNPH1, CPSF2,
EAPP, INTS4, ADRA1B, IPMK, CBX3, HNRNPM, HIVEP2, KIF20B, MYEF2, HDAC11, SAMHD1, PTHLH, MCM8, HSP90AB1, S100A14, AFF3, SEL1L3, USP3, FER, MAPK3, GLE1, WT1, SETD3, HDAC6, MCL1,
SATB1, DMP1, APPL2, CERS3, MINDY2, H1-1, MAML3, RGS2, EIF6, NR5A2, DMAP1, HAX1, BRIP1, AOPEP, RARS1, GTF2B, DDX19A, SUMO1, ZRSR2, FKBP6, GINS4, DCAF1, INTS8, PLRG1, KPNA1,
MCM2, CENPA, SYCE1, LHPP, C19orf47, POLR2H, PPP1R9B, PHF19, WDR3, PRKCA, SNRNP70, POLR3G, ZIC3, SRSF6, ZNF22, THAP7, CETN2, SORBS1, ERCC3, NR1H2, RFWD3, METTL1, HNF4A, ACTL6B, LMNB1,
CARM1, ATXN2, SLFN11, COPS3, TRIM45, NEDD1, KPNA4, RBMXL1, HORMAD1, SWI5, RNF4, DIMT1, P2RX2, TYRO3, SETDB1, CDC5L, POLD4, DHX35, TMEM97, SIM2, ALX1, IPO7, KANSL1L, RPL21, PHF2,
CACTIN, CRYL1, PRKAB2, NIPBL, NOSIP, STUB1, E2F5, MAP7D3, CABIN1, DCAF7, CDC27, PTBP1, TESC, HDGF, KAT2A, LDOC1, RNPC3, MED13L, GSK3B, TSGA10, CRTC3, SYMPK, CA9, RPL11, MBIP,
STX16, TCEA2, AFF1, MAD2L1BP, PAGR1, URI1, ERBIN, WBP2, ATG16L2, SNRPA1, POLQ, SPR, DDX50, YPEL2, S100A11, MLXIPL, CFAP45, MYF5, CENPL, XPO6, MYOG, SUPT5H, USP44, SMAD4, ELP4,
CXADR, ZNF350, RCC2, ZNF687, ASF1A, NEK6, DNAJB9, CEP152, DDX18, E2F1, CIITA, NELFE, GIT2, MAP1S, PEAK1, EGR1, TFEC, FOXK2, LSM8, PNPO, SP4, PIMREG, SREK1, NDEL1, ACOT7,
EIF5A, VPS37A, JMY, ELK4, HCFC2, MEOX2, FAAP100, TTI2, CCNL2, COPE, PALS1, NEK2, RSL24D1, NOM1, GNL2, EFTUD2, KRT8, PYM1, PRKDC, DHFR, PCM1, ABRAXAS1, PPP3R1, XRCC3, OSBPL8,
POLA1, SFMBT2, RBM4, RHBDD2, ARID1B, TRIM35, TBC1D20, UTRN, CAPN14, IRF2BPL, TADA2A, GMEB2, MCMBP, MNT, P2RX6, CELF1, SP1, TDRD3, SMCHD1, PPP1R12B, NSFL1C, PSMB10, RPL10A, ANG, PTK6,
SPG11, SOX8, HINFP, TBX15, SUN5, MTF1, NUP160, SMARCAL1, ZNF415, UTP25, TDG, PPP6R3, AHRR, RPRD2, PINX1, H1-5, TOR1A, STK26, IRF2BP1, IRF3, INCENP, GOLGA3, CTDSP2, RPL23, ETV6,
DAPK3, ADPRS, ZFP57, PATZ1, KIF18B, ZNF750, DDX20, RITA1, SRF, EFCAB13, CTSB, FBXO11, SNRPD1, KDM7A, ZCCHC12, POU4F1, RPS7, MAGOH, BRWD1, C16orf46, ZHX2, EWSR1, ZNF606, THRB, SLBP,
SP2, RCHY1, MAP2K6, RPS6KA3, WRAP53, GTF3C4, SNW1, NOTCH4, SYNCRIP, ZC3H14, SMARCA2, PLSCR1, LLGL2, CHD3, DNTT, RBM10, HAUS2, SNCB, TENT4A, H2BC13, ZMIZ2, SMAD2, PRKCB, CENPO, CFL1,
SRSF1, HMGA1, NOCT, PIF1, PRPF19, TENT2, H2BC12, FANCA, PYHIN1, ATF2, ESRRB, USP36, SNRPE, CSE1L, RRP12, TOR1AIP1, FMR1NB, HOXC10, SCAF11, PPP2R5D, FAM169A, MKNK2, STAU2, CAMK2A, FUS,
APOBEC1, BACH1, KIN, SRSF4, POLR2B, NR0B2, PHB1, TAF5, EPC2, PLA2G4C, POLR1C, NECAB1, L3MBTL1, BNIP1, MAD2L1, CLOCK, PHOX2A, ABRAXAS2, ATP5PB, RPRD1A, JADE2, EPB41L2, WAC, PSMA3, RNF40,
NOLC1, RBM25, PPIP5K1, TAF4, UNC45A, LSM3, PRMT7, POLR3GL, SAE1, RBBP8, CDV3, GATA3, SLX4, UBN2, TRIP4, MAPK1, AP3D1, MED19, PPP1R26, HAND2, ECD, BACC1, KEAP1, PPM1G, TJP2,
CTNNBL1, ZNF703, TIMMDC1, KCNJ11, SRPK1, NRIP1, CCDC174, ESRRG, TOR1B, CEP85, GTF3C2, PEG3, DDX24, DDX5, TBL1Y, PSMA2, NR0B1, LTA4H, CCNB1, EDNRA, RBM7, KAT8, RB1, MAF1, POLR3H,
C1orf52, UCHL1, CHFR, CIART, BANF1, STAT4, MCM3AP, PRKD2, MCPH1, ZNF217, ELK1, GTF3C1, WDR19, POLM, ECSIT, MED12, SAP30BP, ZBTB1, HYAL2, TM2D1, DNAJC1, ARID5B, PHF8, ABTB1, CBFA2T3,
AR, POLR3D, MRPL23, EIF2D, MAPKAPK2, NUP98, NCR1, ARHGAP4, DCAF13, DPY19L1, ZMYM2, PER2, TRIP10, MTOR, ID1, UPF3B, SMAGP, U2SURP, PSMB6, MORC2, PML, PPARA, THUMPD3, SMTN, GFI1B,
STK40, BCL9L, PPIL2, PRMT2, KLF4, NBN, TCP1, WDHD1, POLR2L, ATRAID, JADE3, RUVBL2, HNRNPH3, CLEC3B, HSPA2, SPATA24, NABP2, ZNF175, NAT10, ZBTB7B, HELZ2, DNMT3B, CASP7, PUS1, RRM2B,
CCNO, ABL1, NOS1AP, STK4, GTF2A2, MLH3, ATP5PD, OXR1, RPP25, MYORG, MED16, SKIC2, ELL2, PPP4R2, SMC1B, PRPF38B, PCF11, CCT5, BTN3A3, MBD1, ZNF473, CCDC110, HSPA5, TOPORS, KMT5C,
BUB1, MRTFA, ING3, TMEM33, SUZ12, MED28, NDUFS2, DXO, NRBP1, GABPA, H1-6, DIAPH2, NDUFV3, PUM2, DNPEP, PHF20, FAN1, COPS5, LGALS3, PLK4, DHX16, NR2C2, NCOA1, SRP72, MACROH2A2,
ELF1, ATRX, KDM4B, TAF9, SGO2, STAG1, EGLN3, TBL1XR1, BRPF1, PAFAH1B2, NOP56, GEMIN2, PDCD11, HNRNPF, RBM45, PTPN2, MOB2, RPS10, CCAR2, KDM4C, SPTBN4, RBBP5, MPPE1, TMEM94, OLA1,
HJURP, SATB2, PPIG, CC2D1B, RFC2, ANXA13, ZNHIT1, TAB3, ATP1B4, RTN4, NR3C2, NQO2, FANCC, USP22, SPIN1, TRAF6, RBM15B, EXOSC5, TCEA1, DNAJB6, DNMT3A, RO60, PLPP7, SMAD5, REPIN1,
MYH6, PCGF5, SUPT16H, SMURF1, BLOC1S6, SLC2A4RG, USO1, POLR3B, PHF5A, EGFR, SAP18, HEATR1, LSM2, KAT2B, FANCG, CHD5, NR2F6, WRN, STAT2, PALB2, SNAPC5, NOP2, CRACR2A, IFI16, ZNF438,
TBCB, ZSCAN10, AGFG1, RFC5, SUN3, MAPK7, RBBP7, BLVRB, FAM76B, IL15, RNF6, CCND2, C1D, PSRC1, RSL1D1, RXRB, NGDN, RUVBL1, NR1D2, PLEKHA1, SSRP1, NTHL1, DUSP11, HS6ST2, TMC6,
ANLN, ANKRD11, MRPS26, KMT2A, PDS5A, AK9, APOBEC3F, TXNRD1, SMAD3, HSF4, RREB1, RANGAP1, LAT, MORF4L2, ZNF256, GAR1, NAIF1, UBTF, CCNT1, YIPF3, NKRF, RNF216, LRP1, ACD, EXOSC8,
MSX1, ORC2, TP53, PAXIP1, TRIM22, FXR1, CRBN, SNRPF, NLRP6, ZNF106, KHSRP, TAF8, THNSL1, FTSJ3, HADH, DHX8, ERCC8, MAX, RP9, ZNF146, MEF2C, LUC7L, ANP32E, PPP3CA, HNRNPL,
RRP1B, TNKS2, TOP3B, MORF4L1, ANAPC2, SMARCA1, CRABP2, FLOT1, SETDB2, RPS9, SCMH1, KCNH1, RPS19, SEM1, RPL4, ORC1, XPO5, MCIDAS, RBM38, TAF1D, PTPRJ, MYC, PSME3, DNASE1, CBX6,
ESCO2, SNF8, PSMB1, FGF13, RPS13, SART3, MBNL1, EMSY, LRPPRC, POU5F1, TRIM68, CENPC, BRD4, IFT38, XPO4, NFKB1, PSMD6, OGG1, COPS7B, KRR1, CFL2, POU6F1, C9orf72, MEF2D, JADE1,
PRICKLE2, ANAPC11, RRAGC, GARIN2, RPS6KB2, ZBTB20, SOX2, CCNE1, YBX2, RPS6KA2, LARP1, HOXA2, CERS5, DGKQ, NCOR2, RNASEH2B, SRPK2, IL17RD, TSG101, BARHL2, VPS72, HEMGN, STK35, SNAPC4, TPR,
SRSF10, NUP88, DDB2, UBE2C, NFIB, DPF3, JDP2, SNRPD2, ANAPC10, GUCY2D, EIF1AD, SMARCAD1, BAP1, DFFA, SALL2, UBXN7, ENDOV, RPAIN, SNUPN, RFXANK, TPP2, ANO2, RBBP9, MDFIC, OIT3,
ASH1L, CHAF1B, SHISA5, HOXB13, PLCG1, RCC1, CENPQ, FOXC1, NR4A1, PSMC4, LEO1, CALCOCO1, NEUROD1, ESCO1, ZNF85, SENP5, WDR74, HAND1, RNF13, TRIM16, DHODH, KASH5, TJAP1, PRPF4, NUP54,
IVD, SLC25A22, ARFGEF1, YEATS4, MAPK8, CDC16, MCM10, TENT4B, FIBP, DDB1, FGF18, PIP4K2B, TAF12, MNS1, GTF3C6, DMTF1, CHD7, KDM6B, VEZT, NUDT22, ERBB4, RXRG, CAPG, GGA1, UIMC1,
SF3A1, KHDRBS1, DUSP3, AKT1S1, RPS27A, DGKH, ZNF224, ELAVL1, OPA1, CCNC, TP73, PHF21A, REV3L, MSH6, AMOTL1, SMARCB1, CCT4, HDAC5, GGN, KMT5B, ARID3B, STK38, NMI, ATF7IP, STRAP,
AAGAB, TUBG1, CDKN2AIP, NHP2, RNF20, TOPBP1, HNF1A, KANSL2, ZNF385A, GPATCH1, GATAD1, AEBP2, MUTYH, DST, PSMA5, FBXO32, PPP2R2A, ZRANB3, TSFM, PARP10, MBD6, MAP2, SMARCA5, FANCI, PSME1,
EEF1D, GTF2H3, BABAM1, TRIM69, PCBD1, PEX19, PNPLA7, FBXO5, ZDHHC7, PKP2, CIB1, ARID3A, SNAPC1, HSP90AA1, PSME2, SOX4, SPAG4, SNRPA, CIRSR, ACIN1, MICAL3, WDR36, RILPL1, NCOA5, MTA2,
ZCCHC17, ERCC6, SRCAP, NCAPG2, RAN, KANSL3, RARG, CSNK1A1, CDK13, NUP50, AAAS, GPRC5B, TUT4, C6orf89, TGS1, ITPR3, MRTO4, SYCE1L, SOX9, RPS19BP1, ZNF24, HDAC7, ANAPC16, CDK2, HNRNPA1,
GCC2, HSD17B1, PHACTR3, RPS24, RPP30, UCHL5, TAF1B, SNRPB2, DARS2, NEK7, POP4, SYNE3, CBLB, AGTRAP, HIPK2, SRSF11, VEZF1, BLZF1, YEATS2, STAT5B, GATAD2A, TIRAP, SS18, TEAD4, ZNF470,
NSRP1, TRAIP, ZNF512, CSTA, CAD, NGFR, CRTC1, ISG20, EXOSC1, WEE1, PSMD10, ARID4B, PMS2, TTF1, CCNL1, TNIP2, RBM8A, RALY, ETV4, SNRNP25, SAFB, ATF6, MAD2L2, ZBED1, NRF1,
BANP, SHMT1, GHDC, PHOX2B, GATA4, GPER1, IPO5, MAPKAPK5, EIF4ENIF1, RAD51B, FSTL3, DDX21, STOML2, MED27, PPARGC1B, FBXL14, CDC73, AMOT, SOX13, ESS2, UTP3, ANAPC13, TMC8, GTF2F2, MRPS23,
GZF1, CDC25A, TAOK2, EIF4A3, ANXA7, AFDN, MTIF2, DHX9, PBX1, SF3B2, S100A16, CFAP68, RNF130, LSM5, CSTF2, JARID2, DGKZ, SMARCD2, ADRA1A, NFS1, GLIS3, RNF8, ETNK1, NANOG, GCHFR,
KAT6B, HNRNPD, ZCRB1, WDR5, FANCL, SYCP2, E2F3, TGIF1, PARP1, RPS6KA1, CSTF3, LIG1, SRP14, HOXA13, H1-10, H2BC17, MRPL1, DDX28, THEMIS, H1-7, PRICKLE1, PSMB3, SUPT20H, SNAPC3, TBX5,
RRM1, CNEP1R1, PYCARD, ERI2, PDPK1, KRI1, AKIP1, C8orf44, ACTB, STXBP4, HEY1, CSTF1, ANAPC1, SRI, SNRNP27, STRA13, PABPC1, PPP3CB, PAK1IP1, ZZZ3, YTHDC1, ATF4, XPOT, UBLCP1, ATXN1L,
TOE1, RFC4, SH3GLB2, SORL1, MNAT1, GLI3, TBCA, MINDY3, NOP16, INSM1, PEX14, CPLANE2, PAX8, RPAP2, H2AB1, TRMT10A, SMYD3, NSUN5, AHCTF1, NFIA, EXO1, RARB, ATXN1, TERF2IP, NSD3,
BCAR1, ALYREF, HBP1, NUMA1, TARDBP, SNRPB, FABP1, CPSF6, SCO2, SH3RF2, G2E3, SET, PSMD11, PIP5K1A, RGS14, CCNA2, H2BW2, ASXL2, WDR6, FNDC1, PHC3, POM121, TRPS1, RPL13A, KATNIP,
ZNF263, KLF9, RPL9, SRP19, ZBTB48, NSMCE2, ANAPC15, RNF187, CDKL5, ZBTB42, GNAZ, RBMX, IRF2, NARF, PFKFB3, PM20D2, JUNB, PAK2, LIG3, UPF1, GCKR, ETS2, HSPB7, PHF10, H2BW1,
CTNNB1, CASP8AP2, KDM6A, REV1, INTS10, MYBL2, LSM7, BTBD10, TNMD, SERPINB13, HAUS7, TACC2, ZNF326, ZPR1, CRIPT, ANAPC7, TNNC1, NDUFA13, NOL9, CDC6, RBM28, H1-8, ATRIP, PSMB8, KPNA2,
NOVA1, ZBTB33, IP6K1, EYA3, FNBP4, NUAK1, HDAC10, COPS2, NUSAP1, NUDT21, RBM4B, AP5Z1, SUMO3, GTF3C3, CGRRF1, INO80B, MGA, BCL2L10, TNKS, RRP7A, UBE2U, APEX1, NOAZFP, ZNF480, ATXN3,
NSD1, FAM9B, SFMBT1, RRP36, PRC1, ANXA4, DCP2, PLK1, TESK2, MED8, ABCG1, GORAB, ALKBH1, MYF6, BRCA2, MRFAP1, NR2E1, NLE1, CDKN1A, NKX2-5, ZBED4, PHB2, MIXL1, FANCF, MGLL,
KDM3A, RFC1, NOP14, NR5A1, LMNTD1, SETD6, EP400, TMEM38B, SUN1, RPL13, NOC3L, CCNB2, P3H4, NCOR1, HTT, NUP155, DPPA2, PRKRA, MED14, ACAT2, MRI1, DUSP7, ALKBH8, HOXC8, OSBP,
GTPBP4, ZNF641, TCF3, SENP3, RECQL5, FOXJ2, NUP85, ITPRID2, ALDH1B1, SRSF2, PRDM9, REXO4, NFX1, RNPS1, NXF1, H2BC3, DUT, TOMM34, USF2, CDK4, PIAS2, POLB, ZFR, PLK5, POLR1H,
RBPMS, JAK2, CLN6, CDC34, CPSF7, GINS3, RTF1, PRIM2, POLK, MED22, HIRIP3, DDX54, RPA4, RPS6KA4, VCX3B, SCGB1A1, P2RX4, USP48, AQR, MGST2, SCAF8, DENND4B, NFATC1, NPM3, SGF29,
APEX2, SNIP1, PSMF1, PACSIN2, PRMT1, RPS3A, VCX3A, SUPT7L, POU2F3, ALDH3A1, MX2, NACC1, UBE2E1, BCORL1, UTP23, ZNF506, FYRD1, RNF168, SPAG5, ADD3, PRPF40B, SLAIN2, REC8, ESRP2, FOXM1,
AKAP17A, ABCG2, NSMCE4A, TRNP1, TRMT10C, SRSF9, MTMR8, H3-5, SOX15, C1QBP, PPARD, RCOR1, PCNA, EIF3A, NOC2L, HOMEZ, RAI1, ZMIZ1, TFIP11, S100A3, KANSL1, NXT1, LGR6, POLI, BAIAP2L1,
BRCC3, PITPNC1, GCH1, PSMD3, DISP3, POLD1, UPF2, DDX42, PSMD14, ZNF496, PPP4R3B, TICRR, SF3A3, INTS9, ANP32A, SF3B1, TFDP2, CAPN7, HPSE, FBXO3, ELP3, PIAS1, RACGAP1, SOX17, SMARCC1,
MSH3, STRADA, VDR, TRIM21, HNRNPH1, SLC67A1, POLD3, ADRM1, EXOSC10, TXNL4B, ATP11B, NSMCE1, CCNQ, RPP21, FGF22, SYVN1, ZBTB26, NOTCH1, HMG20B, RRM2, TOP2B, SETX, DDX17, H1-4, NDC1
